microRNA set: Primary immunodeficiency
Species: Homo sapiens
Database: miEAA, KEGG mature

microRNAs (446):
hsa-miR-942-3p, hsa-miR-4729, hsa-miR-15a-5p, hsa-miR-1238-3p, hsa-miR-3613-3p, hsa-miR-8052, hsa-miR-548bb-3p, hsa-miR-758-3p, hsa-miR-4640-5p, hsa-miR-6740-5p, hsa-miR-520g-3p, hsa-let-7d-5p, hsa-miR-6764-5p, hsa-miR-3689c, hsa-miR-5787, hsa-miR-6754-5p, hsa-miR-6797-3p, hsa-miR-6129, hsa-miR-192-5p, hsa-miR-3135a, hsa-miR-1237-3p, hsa-miR-7977, hsa-miR-5011-5p, hsa-miR-4801, hsa-miR-1827,
hsa-miR-130b-3p, hsa-miR-486-5p, hsa-miR-6888-5p, hsa-miR-6090, hsa-miR-3941, hsa-miR-6797-5p, hsa-miR-6130, hsa-miR-30c-2-3p, hsa-miR-4323, hsa-miR-20a-3p, hsa-miR-4256, hsa-miR-6753-5p, hsa-miR-661, hsa-miR-1912-3p, hsa-miR-338-5p, hsa-miR-6765-5p, hsa-miR-7110-3p, hsa-miR-3198, hsa-miR-650, hsa-miR-4257, hsa-miR-6089, hsa-miR-3155a, hsa-miR-4478, hsa-miR-6871-3p, hsa-miR-1915-3p,
hsa-miR-365a-5p, hsa-miR-6739-5p, hsa-miR-425-5p, hsa-miR-6883-5p, hsa-miR-519b-3p, hsa-miR-3667-3p, hsa-miR-548ac, hsa-miR-6088, hsa-miR-548u, hsa-miR-4430, hsa-miR-4775, hsa-miR-1224-3p, hsa-miR-370-3p, hsa-miR-484, hsa-miR-6785-5p, hsa-miR-4673, hsa-miR-548c-3p, hsa-miR-335-5p, hsa-miR-6792-3p, hsa-miR-3148, hsa-miR-4292, hsa-miR-5698, hsa-miR-548av-3p, hsa-miR-378j, hsa-miR-4804-5p,
hsa-miR-576-3p, hsa-miR-184, hsa-miR-32-3p, hsa-miR-554, hsa-miR-6894-3p, hsa-miR-6818-3p, hsa-miR-4690-3p, hsa-miR-6502-3p, hsa-miR-3689b-3p, hsa-miR-6077, hsa-miR-7853-5p, hsa-miR-34c-5p, hsa-miR-8070, hsa-miR-32-5p, hsa-miR-766-3p, hsa-miR-6758-5p, hsa-miR-6825-5p, hsa-miR-4672, hsa-miR-4748, hsa-miR-6733-5p, hsa-miR-9500, hsa-miR-8056, hsa-miR-3613-5p, hsa-miR-500b-3p, hsa-miR-24-3p,
hsa-miR-3116, hsa-miR-6720-5p, hsa-miR-372-5p, hsa-miR-3612, hsa-miR-4510, hsa-miR-7106-5p, hsa-miR-204-3p, hsa-miR-3924, hsa-miR-631, hsa-miR-526b-3p, hsa-miR-25-3p, hsa-miR-365b-5p, hsa-miR-3688-5p, hsa-miR-34a-5p, hsa-miR-4732-5p, hsa-miR-4659a-3p, hsa-miR-670-3p, hsa-miR-450b-3p, hsa-miR-4515, hsa-miR-6086, hsa-miR-3169, hsa-miR-877-5p, hsa-miR-4665-5p, hsa-miR-6833-3p, hsa-miR-1295b-5p,
hsa-miR-571, hsa-miR-6861-5p, hsa-miR-6738-3p, hsa-miR-6888-3p, hsa-miR-548s, hsa-miR-198, hsa-miR-888-3p, hsa-miR-5685, hsa-miR-4739, hsa-miR-215-5p, hsa-miR-603, hsa-miR-519d-3p, hsa-miR-6773-5p, hsa-miR-3666, hsa-miR-190b-5p, hsa-miR-1281, hsa-miR-3674, hsa-miR-5001-3p, hsa-miR-6890-3p, hsa-miR-4726-3p, hsa-miR-3197, hsa-miR-625-5p, hsa-miR-210-3p, hsa-miR-3616-5p, hsa-miR-616-5p,
hsa-miR-4731-3p, hsa-miR-190a-3p, hsa-miR-186-5p, hsa-miR-4726-5p, hsa-miR-4522, hsa-miR-8485, hsa-miR-4691-3p, hsa-miR-29b-1-5p, hsa-miR-5699-3p, hsa-miR-3150b-3p, hsa-miR-6731-5p, hsa-miR-1272, hsa-miR-6760-5p, hsa-miR-3682-3p, hsa-miR-520h, hsa-miR-4793-3p, hsa-miR-4330, hsa-miR-593-3p, hsa-miR-345-5p, hsa-miR-5582-5p, hsa-miR-4770, hsa-miR-6788-5p, hsa-miR-6778-3p, hsa-miR-4708-5p, hsa-miR-548d-3p,
hsa-miR-6827-3p, hsa-miR-519c-3p, hsa-miR-5696, hsa-miR-30b-3p, hsa-miR-185-5p, hsa-miR-371a-5p, hsa-miR-4768-3p, hsa-miR-367-3p, hsa-miR-6849-3p, hsa-miR-143-3p, hsa-miR-2114-5p, hsa-miR-6076, hsa-miR-129-2-3p, hsa-miR-7160-5p, hsa-miR-1203, hsa-miR-6771-5p, hsa-miR-105-5p, hsa-miR-3916, hsa-miR-3155b, hsa-miR-3174, hsa-miR-3133, hsa-miR-4495, hsa-miR-6127, hsa-miR-4320, hsa-miR-3622b-5p,
hsa-miR-3180-5p, hsa-miR-4691-5p, hsa-miR-4795-5p, hsa-miR-6780a-5p, hsa-miR-4653-3p, hsa-miR-7111-5p, hsa-miR-573, hsa-miR-4513, hsa-miR-4485-5p, hsa-miR-6799-5p, hsa-miR-6511a-5p, hsa-miR-519a-3p, hsa-miR-769-3p, hsa-miR-4685-5p, hsa-miR-219a-1-3p, hsa-miR-1247-3p, hsa-miR-4644, hsa-miR-4505, hsa-miR-6758-3p, hsa-miR-20a-5p, hsa-miR-498-5p, hsa-miR-324-3p, hsa-miR-21-5p, hsa-miR-887-5p, hsa-miR-4728-5p,
hsa-miR-5186, hsa-miR-4667-3p, hsa-miR-10b-5p, hsa-miR-6859-5p, hsa-miR-1277-5p, hsa-miR-4646-5p, hsa-miR-3152-3p, hsa-miR-454-3p, hsa-miR-6839-5p, hsa-miR-6749-3p, hsa-miR-2054, hsa-miR-4784, hsa-miR-4731-5p, hsa-miR-7161-5p, hsa-miR-3125, hsa-miR-212-3p, hsa-miR-130a-3p, hsa-miR-301b-3p, hsa-miR-6499-3p, hsa-miR-3689a-3p, hsa-miR-4464, hsa-miR-1253, hsa-miR-149-3p, hsa-miR-4659b-3p, hsa-miR-3620-3p,
hsa-miR-409-5p, hsa-miR-190a-5p, hsa-miR-4684-5p, hsa-miR-373-5p, hsa-miR-574-5p, hsa-miR-4789-3p, hsa-miR-6895-3p, hsa-miR-1249-5p, hsa-miR-6746-5p, hsa-miR-7975, hsa-miR-4649-3p, hsa-miR-16-5p, hsa-miR-4755-3p, hsa-miR-6771-3p, hsa-miR-6508-3p, hsa-miR-3675-3p, hsa-miR-6131, hsa-miR-6884-5p, hsa-miR-638, hsa-miR-4269, hsa-miR-5588-3p, hsa-miR-4267, hsa-miR-5197-5p, hsa-miR-6512-3p, hsa-miR-1825,
hsa-miR-4270, hsa-miR-1284, hsa-miR-889-5p, hsa-miR-6842-3p, hsa-miR-8087, hsa-miR-340-3p, hsa-miR-377-5p, hsa-miR-4295, hsa-miR-199b-5p, hsa-miR-377-3p, hsa-miR-6736-3p, hsa-miR-30c-1-3p, hsa-miR-4781-5p, hsa-miR-4537, hsa-miR-301a-3p, hsa-miR-5681a, hsa-miR-140-5p, hsa-miR-6134, hsa-miR-4783-5p, hsa-miR-196a-5p, hsa-miR-4713-3p, hsa-miR-6873-3p, hsa-miR-4668-5p, hsa-miR-1321, hsa-miR-6779-5p,
hsa-miR-4694-3p, hsa-miR-6873-5p, hsa-miR-1304-3p, hsa-miR-3122, hsa-miR-5010-5p, hsa-miR-513b-5p, hsa-miR-3120-5p, hsa-miR-339-5p, hsa-miR-93-5p, hsa-miR-6856-5p, hsa-miR-383-3p, hsa-miR-329-3p, hsa-miR-10a-5p, hsa-miR-6870-5p, hsa-miR-4509, hsa-miR-4306, hsa-miR-466, hsa-miR-4683, hsa-miR-6791-5p, hsa-miR-6837-5p, hsa-miR-4799-5p, hsa-miR-26b-5p, hsa-miR-362-3p, hsa-miR-548z, hsa-miR-3162-5p,
hsa-miR-3913-5p, hsa-miR-1228-3p, hsa-miR-125b-5p, hsa-miR-665, hsa-miR-4455, hsa-miR-485-5p, hsa-miR-3652, hsa-miR-4433a-5p, hsa-miR-4525, hsa-miR-488-5p, hsa-miR-6500-3p, hsa-miR-508-5p, hsa-miR-455-3p, hsa-miR-6784-5p, hsa-miR-4744, hsa-miR-4272, hsa-miR-6516-5p, hsa-miR-3182, hsa-miR-371b-5p, hsa-miR-4474-3p, hsa-miR-346, hsa-miR-1273h-5p, hsa-miR-8085, hsa-miR-5580-3p, hsa-miR-6732-3p,
hsa-miR-4643, hsa-miR-3199, hsa-miR-145-5p, hsa-miR-548g-3p, hsa-miR-4666a-5p, hsa-miR-196b-5p, hsa-miR-3160-5p, hsa-miR-106b-5p, hsa-miR-146a-5p, hsa-miR-6509-3p, hsa-miR-887-3p, hsa-miR-181a-2-3p, hsa-miR-6724-5p, hsa-miR-4786-5p, hsa-miR-6855-3p, hsa-miR-8057, hsa-miR-4753-3p, hsa-miR-3065-3p, hsa-miR-1283, hsa-miR-450a-1-3p, hsa-miR-504-5p, hsa-miR-4686, hsa-miR-410-3p, hsa-miR-17-5p, hsa-miR-2467-3p,
hsa-miR-708-5p, hsa-miR-4772-3p, hsa-miR-4722-5p, hsa-miR-6133, hsa-miR-218-5p, hsa-miR-4530, hsa-miR-500a-3p, hsa-miR-4309, hsa-miR-3135b, hsa-miR-548h-3p, hsa-miR-3929, hsa-miR-4772-5p, hsa-miR-4756-5p, hsa-miR-3153, hsa-miR-224-5p, hsa-miR-4695-5p, hsa-miR-92a-3p, hsa-miR-7843-3p, hsa-miR-181a-5p, hsa-miR-503-5p, hsa-miR-6840-3p, hsa-miR-6832-5p, hsa-miR-4723-5p, hsa-miR-6817-3p, hsa-miR-4779,
hsa-miR-7703, hsa-miR-92b-3p, hsa-miR-98-5p, hsa-miR-1911-5p, hsa-miR-6742-3p, hsa-miR-3664-5p, hsa-miR-4441, hsa-miR-4284, hsa-miR-942-5p, hsa-miR-6878-5p, hsa-miR-4645-5p, hsa-miR-6510-3p, hsa-miR-637, hsa-miR-1275, hsa-miR-6867-5p, hsa-miR-548n, hsa-miR-3682-5p, hsa-miR-28-5p, hsa-miR-106a-5p, hsa-miR-6505-3p, hsa-miR-4786-3p, hsa-miR-3926, hsa-miR-1910-3p, hsa-miR-6836-3p, hsa-miR-877-3p,
hsa-miR-199a-5p, hsa-miR-8071, hsa-miR-6513-5p, hsa-miR-363-3p, hsa-miR-4499, hsa-miR-342-3p, hsa-miR-4470, hsa-miR-4767, hsa-miR-4727-5p, hsa-miR-4768-5p, hsa-miR-873-3p, hsa-miR-6809-3p, hsa-miR-4789-5p, hsa-miR-34b-3p, hsa-miR-6893-3p, hsa-miR-20b-5p, hsa-miR-7113-5p, hsa-miR-555, hsa-miR-7106-3p, hsa-miR-4421, hsa-miR-216b-3p
